Transcription factor: RHOXF2 (Rhox homeobox family member 2)
Species: Homo sapiens
Database: ChEA3, Enrichr query co-occurrence library
Content: the 300 genes that most often appear with the factor in gene lists submitted for enrichment analysis

Co-occurring genes (297):
RHOXF2B, CDKN1A, FBF1, PRAME, MYC, MYH11, EGR1, DPYSL2, DHX15, BHLHE40, TINAGL1, MAGEA4, MAGEA1, KCNH4, VCX, GDF15, FN1, NR5A1, SNCA, MRPS12, MAGEA6, PPIA, KRT8, NCOA3, CNN1,
WAS, ATXN1, VCX2, TGM2, TSC22D3, PKN1, RHOA, SLITRK2, MAGEB2, RHOXF1, CREB3L1, HMGB1, ETS1, COL1A1, TP63, MAGEA12, VCX3A, DES, CACNA1A, TPM1, CCR1, MYB, KRT18, STAT1, TNFAIP3,
KHSRP, TP73, NOTCH1, HECA, SETD1A, FMR1NB, COL6A1, PTP4A3, ID2, FOS, RUNX1, FANCA, LOXL2, MELTF, PIM2, PNMA5, HCFC1, AURKB, OTX1, MAGEA11, MAGEA2B, TPM2, KLF4, PXDN, CXCL10,
FOXP3, UBA1, FLNA, MAGEA8, TGFBI, ACTA2, RNF4, HOOK2, TEAD1, CFH, SLC6A8, ACTN2, PDLIM7, SUB1, G6PD, PAGE1, MXRA5, SRP14, STAT5A, SERPINB8, BUB1B, TNFSF10, MLLT3, POLR1G, TFDP1,
TKTL1, DDX3X, ZIC3, SGK1, S100B, CDC27, OSER1, DHRS2, EP300, LONP1, S100P, SPANXB1, RGS2, CPA4, CDKN2A, KIT, CXXC1, BRCA2, CPAMD8, SEM1, EPOR, PASD1, DUSP9, FOXO4, ESR1,
CITED2, SOAT2, ABCB1, TCF7L2, CT45A5, CSAG1, MED14, ETV5, CYP21A2, FHL2, ATF3, FOXO1, S100A11, DHX8, CKM, HMGB2, E2F4, DMD, GATA1, RBMX, DEPDC1B, PIN4, MAGEA3, LGALS12, NANOS2,
KRT17, FADS1, HIF1A, HSPA2, ZIC2, MYH9, FBLN1, CELSR1, ERG, EPHB3, MX1, CD99, SSX1, PAGE2, CT45A3, SERPINE1, HIRA, DUSP29, DMRTB1, CHEK2, CBX3, HNRNPA2B1, A2M, MLF2, CEBPA,
FZR1, SOX3, PGK1, SOST, PITX1, GLRX, CDC45, DUSP12, FBN2, DDX39B, TFAP2A, UGT2B4, ADAMTSL4, CXCR4, ZEB2, GPSM1, GFI1B, DLX2, E2F1, MAFB, HNF4A, CTCFL, PSMA7, HEY1, CA2,
CCNA1, STMN1, SERPINH1, FUS, GLRX3, KLF2, SUV39H1, NAA10, AMOT, NFIC, TRPM2, CCL5, NR1D1, ETV4, FOXA1, CDH12, MDFI, IFIT3, COL6A3, SPANXA1, PLPPR3, KCNN3, HHAT, LHX6, LMNA,
MAP4K5, S100G, SRRT, CALD1, NANOG, ANXA2, RDX, CEP70, AKR1B1, TEX11, CAPN6, SLC38A1, DCX, POPDC1, STAT5B, SPAG9, IGF2BP1, HOXB6, HOXB9, GTPBP4, TNPO1, MEF2C, CLU, GATD3, HSPA1A,
BATF2, TP53, INAVA, NBPF15, HOXA7, BCL2L1, SOCS3, GLI2, STAT4, COLEC11, BCL2L11, SNAI1, PRKCSH, SIAH2, PITX2, CD36, GPAT3, IGFBP7, CADPS2, PRSS2, RET, ATF5, CDKN1C, ZBTB16, THY1,
XIST, HDAC6, IGSF1, UBA2, SMC1A, PLAGL1, PITRM1, MYBBP1A, PNMA1, BMP1, BCL6, PDGFRB, ZNF165, CFAP47, PNMA6A, MAGEC1, FADD, MME, CBX4, SRC, PEX19, SPI1
